SIX3 (SIX homeobox 3)
Homo sapiens, ChEA3 tissue library, breast

Content: genes co-expressed with the factor in samples of this tissue

Co-expressed genes (300):
GTF2H5, RP11-628J14.1, RP11-154D6.2, RP5-928E24.4, CCDC74BP1, SCYL3, AC004386.4, SHOX, RP11-24B13.2, CCNI2, Z97634.3, EIF5AL1, APOOL, SOX11, DNMT3A, GDPGP1, RNF168, UBXN11, SLC60A2P1, RP11-179A10.2, ZNF688, POLR1C, CEP41, PHKG1, LIN52,
MLLT3, PCDHGA10, FOXP1, NTNG1, RP5-994D16.11, CPEB1, PLAG1, AC006509.7, SPATA4, MIX23, SLC2A4, RNASEK-C17orf49, LIPH, ACVR2A, RP11-345J4.5, RP11-451G4.2, RRN3P3, ZNF573, PLCE1, CTC-479C5.12, NEUROD1, LCMT2, RP11-38O23.4, SNX22, PPARA,
POLR2F, EYA1, EML6, CABP7, CRIPT, FSCN3, HMGN5, FGF12, NR6A1, WIPF3, CRB1, PDZD7, DDTL, COX7B, RP11-324H7.1, UBE2W, FAM124A, ZNF333, RP11-354K4.1, EEF1A1P31, PIAS2, RBM22P2, ISY1, LMOD3, AC013470.8,
ATG10, SLC25A48, SLC4A1, HTATSF1P1, GRIN3B, PLEKHA3, SLC24A2, C5orf63, ALG14, RAB12, CADPS, FUZ, MARCKSL1P2, SCRG1, GPM6A, LYPD4, SLITRK5, ZNG1C, WIPF2, CNTLN, NEGR1, RP11-468E2.4, SLC5A2, GPR35, PLD5,
RPL17-C18orf32, RP11-694O4.1, RP11-820K3.2, ANK3, UBE2D4, ZNF26, ERN2, CATSPERH, CASP6, CDHR2, GJD2, SLA2, P2RY11, ASB15, SPATA17, BTBD7P1, TMEM223, RP11-953B20.2, SLC4A1APP1, FAM107A, SH2D7, NEK5, NEK8, OSBPL6, AC008686.1,
CDIN1, RAD54L2, LYRM1, RP11-484L7.1, FGF8, PET100, ME2, GRK4, RBX1, RHCE, HIF3A, DCP1A, SENP5, TTC28, B3GAT2, KLHL34, KLHL7, CHMP3, GS1-393G12.13, CHRNE, SCLY, PAN3, CNNM2, NDUFA3, HNRNPA1P54,
RPL31P11, CMC2, STMP1, TNRC6B, COX17, RP11-315D16.2, CTD-2521M24.4, YIPF4, RAD1, NR1I3, VDAC1P8, TNFSF13B, RDH11, FMC1, TSLIG1, NDUFB6, MGC2752, SLITRK2, DCLRE1C, RAB27A, SAG, ZC3H8, RP11-617J18.1, SNRNP35, RPLP0P2,
RP4-569D19.5, MICOS10, CDKN2A, NIM1K, RP11-356M20.2, BPNT1, CCDC107, CACNA1A, STPG1, GTF2IP13, FAAP24, UQCC3, RPSAP48, MAFF, CNR2, RP11-358L22.2, MSRB2, GBP1P1, RP11-734E19.1, RP11-461G12.2, BLOC1S1, BRICD5, RP11-819M15.2, SLC3A1, ANKS1B,
VTI1BP1, DPP6, BICC1, ECE2, NABP1, H3-3A, RP11-166B2.1, RSPH9, ZNF268, LRRC4C, RNF24, HS3ST1, DNASE1, WDR83, PLD4, GTF2A2, SNRPD1, GANC, CD3G, FCF1, POLR1G, RSRC1, SMDT1, PHACTR1, TRIML2,
VRK3, FKBP9P1, C9orf78, CSTB, MIXL1, PDK1, BTN3A2, GTF2IRD1P1, MMP24, U47924.6, RPL13AP3, TPH1, NDUFS6, RP11-123C21.2, PPM1K, MMAB, MAP3K13, RPS6KA6, RP11-155G14.1, ASB8, AP4M1, ACOT13, CHRAC1, MRPL57, ZNF414,
PAICSP1, TAF10, RP11-886H22.1, MED19, CDH6, C18orf32, GPR62, CORT, TRAPPC5, MARVELD2, RAB29, MYO3B, COL19A1, NEDD4L, ACTR3B, SDCCAG8, LRRC69, CHST12, PCBD2, USP27X, SVBP, PSMB2, NDST3, DMAC2L, ING2,
NMT2, TIMM8B, GAPDHP72, NCALD, CMB9-22P13.1, TMEM68, COA8, RP11-480O10.2, RHD, TMEM53, GCNT4, UBTFL11, NTPCR, CADM1, ELOB, ARG2, PAQR8, GADD45GIP1, TTLL7, PPIA, HOXC9, EME1, IL5RA, RP11-229P13.2, SLITRK4
